GO term: cellular response to xenobiotic stimulus
Species: Candidozyma auris
Database: Gene Ontology annotations
Description: Any process that results in a change in state or activity of a cell (in terms of movement, secretion, enzyme production, gene expression, etc.) as a result of a stimulus from a xenobiotic, a compound foreign to the organism exposed to it. It may be synthesized by another organism (like ampicilin) or it can be a synthetic chemical.
Identifier: GO:0071466
Parent terms: is a response to xenobiotic stimulus; is a cellular response to chemical stimulus
Aspect: biological process
Evidence codes: IDA direct assay; IMP mutant phenotype

Genes annotated directly (17):
- CAP1 (DNA-binding transcription factor YAP1): acts upstream of or within, IMP PMID:37493629
- CDC25: acts upstream of or within, IMP PMID:37671881
- CNA1: acts upstream of or within, IMP PMID:40720551
- CNB1 (calcineurin regulatory subunit B): acts upstream of or within, IMP PMID:40720551
- CRZ1 (DNA-binding transcription factor CRZ1): acts upstream of or within, IMP PMID:40720551
- CYR1 (adenylate cyclase): acts upstream of or within, IMP PMID:37671881
- ERG3 (C-5 sterol desaturase): acts upstream of or within, IMP PMID:37929964
- ERG6 (sterol 24-C-methyltransferase): acts upstream of or within, IMP PMID:34915074
- GCN5 (histone acetyltransferase GCN5): acts upstream of or within, IMP PMID:40066990
- IRA2 (Ras GTPase activating protein IRA2): acts upstream of or within, IMP PMID:37671881
- MRS7 (Mrs7p): acts upstream of or within, IMP PMID:39480072
- MUB1: acts upstream of or within, IMP PMID:38014938; IMP PMID:39480072
- RAS1 (Ras family GTPase RAS1): acts upstream of or within, IMP PMID:37671881
- RPN4 (stress-regulated transcription factor): acts upstream of or within, IDA PMID:38014938
- TAC1b: acts upstream of or within, IMP PMID:32321822
- UBR2: acts upstream of or within, IMP PMID:39480072; IMP PMID:38014938
- UPC2 (Upc2p): acts upstream of or within, IMP PMID:39480072
